Organism: Mus musculus
Source: MSigDB 2026.2.Mm, GO biological process

Members (224):
Abcc1, Adat2, Adat3, Adgrg1, Afdn, Akirin2, Alk, Arx, Ascl1, Aspm, Atat1, Atg16l1, Atg7, Atic, Atoh1, Atp1a3, Atp2b4, Bax, Bbs1, Bbs2, Bbs4, Bcan, Bcas2, Bhlhe22, Bloc1s2,
Bloc1s6, Bmerb1, Bnip3, Btbd3, Btg2, Caps2, Casp3, Ccdc141, Ccdc39, Ccdc85c, Cdh2, Cdk5, Cdk5r1, Cdk5r2, Cdon, Celf1, Cep120, Cfl1, Col3a1, Crk, Crkl, Csf1r, Csnk2a1, Ctnnb1, Cul5,
Cx3cr1, Dab1, Dab2ip, Dclk2, Dcx, Dicer1, Disc1, Dixdc1, Dlx1, Dlx2, Dmd, Dmrta2, Drd1, Efhc1, Egfr, Eif2b5, Elp6, Emx1, Emx2, Eomes, Epha5, Ezh2, Fat4, Fbxo41, Fbxo45,
Fez1, Fezf2, Fgf13, Fgf8, Fgfr1, Filip1, Fktn, Fos, Foxg1, Foxp2, Fxr1, Fxr2, Gabrb3, Gart, Gli3, Grin1, Grin3a, Gsk3b, Hdac1, Hdac2, Hif1a, Htr5a, Htr6, Id4, Igf2bp1,
Kcna1, Kcna2, Kcnq2, Kdm6b, Kif14, Kif26a, Kif3a, Kirrel3, Lamb1, Large1, Lef1, Lhx2, Lhx5, Lhx6, Lmx1a, Lrp6, Lrp8, Lypd6, Mboat7, Mcph1, Mdga1, Mdk, Mfsd2a, Mgarp, Mkks,
Mme, Nars1, Ncapd3, Ncapg2, Ncaph2, Ncoa1, Nde1, Ndel1, Nefl, Neurod1, Neurod6, Nf1, Nf2, Nfix, Nkx2-1, Npy, Nr2e1, Nr2f1, Nr4a3, Nsun5, Ntrk2, Ogdh, P2ry12, Pafah1b1, Pals1,
Pax5, Pax6, Pex13, Pex5, Phactr1, Pianp, Plcb1, Plxna3, Pofut3, Pomgnt1, Pomt2, Pou3f2, Pou3f3, Ppp1r9b, Prox1, Psen1, Pten, Ptprs, Rac1, Rara, Reln, Rhoa, Rnf7, Robo1, Rtn4,
Scn2a, Sct, Sema6b, Slc2a1, Slc32a1, Slc38a2, Slit2, Smc2, Smc4, Smo, Socs7, Sox2, Srd5a2, Srf, Srgap2, Sun1, Sun2, Syne2, Tacc1, Tacc2, Tacc3, Tbr1, Tfap2c, Tmem108, Tra2b,
Trappc9, Trp73, Tsc1, Tsku, Tuba1a, Tubb2a, Tubb2b, Uba6, Ulk4, Uqcrq, Usp9x, Vps13b, Wdr47, Wdr62, Wnt3a, Xab2, Xrcc1, Xrn2, Ywhae, Zbtb18, Zeb2, Zic1, Zic3, Zmiz1

Gene list: GOBP_PALLIUM_DEVELOPMENT
pallium development
Exact source: GO:0021543
